negative regulation of smoothened signaling pathway
Macaca mulatta, Gene Ontology annotations

Any process that stops, prevents, or reduces the frequency, rate or extent of smoothened signaling.

Identifier: GO:0045879
Synonyms: down regulation of smoothened signaling pathway; down-regulation of smoothened signaling pathway; downregulation of smoothened signaling pathway; negative regulation of hedgehog signaling pathway; negative regulation of hh signaling pathway; negative regulation of smoothened signalling pathway
Parent terms: is a regulation of smoothened signaling pathway; is a negative regulation of signal transduction
Regulates: negatively regulates smoothened signaling pathway
Aspect: biological process
Evidence codes: IBA biological aspect of ancestor; IEA electronic annotation

Genes annotated directly (3):
- MOSMO (modulator of smoothened): involved in, IBA; IEA
- PTCH1 (patched 1): involved in, IBA; IEA
- SUFU (SUFU negative regulator of hedgehog signaling): involved in, IEA; IBA

Genes annotated directly: involved in, IEA (15):
RACK1, GPR161, VCP, GLIS2, BTRC, PRKCD, KCTD6, RAB23, GSK3B, KCTD21, HERC4, MEGF8, GLI3, NCOA2, PRKACA
